Relations of Homo sapiens RACK1 in MSigDB transcription factor motif sets, through Pathway Commons

RACK1 has its expression controlled by ZEB1.